# positive regulation of kidney smooth muscle cell differentiation

Organism: Homo sapiens
Source: Gene Ontology annotations
Aspect: biological process
Evidence codes: IEA electronic annotation; ISS sequence or structural similarity

Any process that activates or increases the frequency, rate or extent of kidney smooth muscle cell differentiation.

Genes annotated directly (1):
- SHH (sonic hedgehog signaling molecule): involved in, ISS; IEA

Identifier: GO:2000358
Parent terms: is a positive regulation of smooth muscle cell differentiation; is a regulation of kidney smooth muscle cell differentiation
Regulates: positively regulates kidney smooth muscle cell differentiation
